P04376 5HT4 type receptor mediated signaling pathway
Mus musculus, miEAA, miRWalk Pathways mature

microRNAs (20):
- mmu-let-7b-5p
- mmu-miR-124-3p
- mmu-miR-149-5p
- mmu-miR-15a-5p
- mmu-miR-16-5p
- mmu-miR-17-5p
- mmu-miR-181a-5p
- mmu-miR-19b-3p
- mmu-miR-24-3p
- mmu-miR-26a-5p
- mmu-miR-297a-5p
- mmu-miR-301b-3p
- mmu-miR-324-3p
- mmu-miR-340-5p
- mmu-miR-34b-5p
- mmu-miR-362-5p
- mmu-miR-425-5p
- mmu-miR-541-5p
- mmu-miR-7b-5p
- mmu-miR-9-5p
